negative regulation of hepatocyte proliferation (GO:2000346)
Mus musculus, miEAA, GO Annotations indirect mature

microRNAs (29):
mmu-miR-677-5p mmu-miR-466n-5p mmu-miR-511-3p mmu-miR-466j mmu-miR-7b-5p mmu-miR-374b-5p mmu-miR-467e-5p mmu-miR-466f mmu-miR-326-3p mmu-miR-125b-5p mmu-miR-344d-3p mmu-miR-362-5p mmu-miR-466m-5p mmu-miR-467h mmu-miR-297a-5p mmu-miR-466h-5p mmu-miR-466k mmu-miR-466l-5p mmu-miR-24-3p mmu-miR-466f-5p mmu-miR-410-3p mmu-miR-466d-5p mmu-miR-324-5p mmu-miR-344e-3p mmu-miR-466i-5p
mmu-miR-374c-5p mmu-miR-369-3p mmu-miR-669m-5p mmu-miR-615-5p
